Organism: Danio rerio
Source: FishEnrichr library Phenotype GeneRIF Predicted zscore
Set type: genes predicted for the term from their co-expression with genes already linked to it

Genes (28):
abcc6a, ccn2a, col11a2, col1a1b, col1a2, col2a1a, col4a5, col4a6, col9a1b, dpysl3, egf, entpd5a, fgfr2, fgfr3, ihhb, ldb2a, lgr4, lhx9, mespbb, mgp, ngs, rasl11b, scube1, shhb, slc6a5,
sparc, tcf7l2, tgfb1a

Gene list: anterior commissure morphogenesis
